glomerular capillary formation
Danio rerio, ZFIN single-gene phenotypes, by affected structure or process

The process that gives rise to a glomerular capillary. This process pertains to the initial formation of a structure from unspecified parts.

Identifier: GO:0072104
Parent terms: is a angiogenesis; part of glomerulus vasculature morphogenesis
Aspect: biological process

Genes whose perturbation gives this phenotype (1):
- myh9a (myosin, heavy chain 9a, non-muscle): (disrupted) WT + MO1-myh9a ZDB-PUB-110823-5
